Gene list: Carcinoma, Endometrioid
Species: Homo sapiens
Database: Harmonizome dataset HuGE Navigator Gene-Phenotype Associations
Set type: phenotype
Association: gene-phenotype associations by automated GWAS curation
Measurement: genetic association by text-mining

Genes (65):
- ABCB1 (ATP binding cassette subfamily B member 1)
- ABCC1 (ATP binding cassette subfamily C member 1 (ABCC1 blood group))
- ABCC2 (ATP binding cassette subfamily C member 2)
- APEX1 (apurinic/apyrimidinic endodeoxyribonuclease 1)
- ARID1A (AT-rich interaction domain 1A)
- ATR (ATR checkpoint kinase)
- BRAF (B-Raf proto-oncogene, serine/threonine kinase)
- BRCA1 (BRCA1 DNA repair associated)
- BRCA2 (BRCA2 DNA repair associated)
- CCND1 (cyclin D1)
- CDKN2A (cyclin dependent kinase inhibitor 2A)
- CTNNB1 (catenin beta 1)
- CYP1A1 (cytochrome P450 family 1 subfamily A member 1)
- CYP1B1 (cytochrome P450 family 1 subfamily B member 1)
- DENND1A (DENN domain containing 1A)
- ESR1 (estrogen receptor 1)
- ESR2 (estrogen receptor 2)
- FBXW7 (F-box and WD repeat domain containing 7)
- FGFR2 (fibroblast growth factor receptor 2)
- GSTM1 (glutathione S-transferase mu 1)
- GSTP1 (glutathione S-transferase pi 1)
- GSTT1 (glutathione S-transferase theta 1)
- HLA-C (major histocompatibility complex, class I, C)
- HNF1B (HNF1 homeobox B)
- IL6 (interleukin 6)
- KEAP1 (kelch like ECH associated protein 1)
- KIR2DL1 (killer cell immunoglobulin like receptor, two Ig domains and long cytoplasmic tail 1)
- KIR2DL2 (killer cell immunoglobulin like receptor, two Ig domains and long cytoplasmic tail 2)
- KIR2DL3 (killer cell immunoglobulin like receptor, two Ig domains and long cytoplasmic tail 3)
- KIR2DL4 (killer cell immunoglobulin like receptor, two Ig domains and long cytoplasmic tail 4)
- KIR2DL5A (killer cell immunoglobulin like receptor, two Ig domains and long cytoplasmic tail 5A)
- KIR2DL5B (killer cell immunoglobulin like receptor, two Ig domains and long cytoplasmic tail 5B)
- KIR2DP1 (killer cell immunoglobulin like receptor, two Ig domains pseudogene 1)
- KIR2DS1 (killer cell immunoglobulin like receptor, two Ig domains and short cytoplasmic tail 1)
- KIR2DS2 (killer cell immunoglobulin like receptor, two Ig domains and short cytoplasmic tail 2)
- KIR2DS3 (killer cell immunoglobulin like receptor, two Ig domains and short cytoplasmic tail 3)
- KIR2DS4 (killer cell immunoglobulin like receptor, two Ig domains and short cytoplasmic tail 4 (gene/pseudogene))
- KIR2DS5 (killer cell immunoglobulin like receptor, two Ig domains and short cytoplasmic tail 5)
- KIR3DL1 (killer cell immunoglobulin like receptor, three Ig domains and long cytoplasmic tail 1)
- KIR3DL2 (killer cell immunoglobulin like receptor, three Ig domains and long cytoplasmic tail 2)
- KIR3DL3 (killer cell immunoglobulin like receptor, three Ig domains and long cytoplasmic tail 3)
- KIR3DP1 (killer cell immunoglobulin like receptor, three Ig domains pseudogene 1)
- KIR3DS1 (killer cell immunoglobulin like receptor, three Ig domains and short cytoplasmic tail 1)
- KRAS (KRas proto-oncogene, GTPase)
- LHCGR (luteinizing hormone/choriogonadotropin receptor)
- LRP1 (LDL receptor related protein 1)
- MUC1 (mucin 1, cell surface associated)
- MUC16 (mucin 16, cell surface associated)
- MUTYH (mutY DNA glycosylase)
- MYC (MYC proto-oncogene, bHLH transcription factor)
- NFE2L2 (NFE2 like bZIP transcription factor 2)
- OGG1 (8-oxoguanine DNA glycosylase)
- PARP1 (poly(ADP-ribose) polymerase 1)
- PGR (progesterone receptor)
- PHLPP2 (PH domain and leucine rich repeat protein phosphatase 2)
- PIK3CA (phosphatidylinositol-4,5-bisphosphate 3-kinase catalytic subunit alpha)
- PPP2R1A (protein phosphatase 2 scaffold subunit Aalpha)
- PPP2R1B (protein phosphatase 2 scaffold subunit Abeta)
- PPP2R5C (protein phosphatase 2 regulatory subunit B'gamma)
- PTEN (phosphatase and tensin homolog)
- THADA (THADA armadillo repeat containing)
- TP53 (tumor protein p53)
- TRIM46 (tripartite motif containing 46)
- VEGFA (vascular endothelial growth factor A)
- XRCC1 (X-ray repair cross complementing 1)
